Organism: Rattus norvegicus
Source: Rat Genome Database disease ontology annotations
Evidence codes: ISO sequence orthology

Genes annotated directly (1):
- Rnaseh2a (ribonuclease H2, subunit A): ISO from CTD; ISO from OMIM; ISO from ClinVar PMID:15870678; 1 more

Disease: Aicardi-Goutieres syndrome 4
A Aicardi-Goutieres syndrome characterized by progressive microcephaly, spasticity, dystonic posturing, and profound psychomotor retardation and that has material basis in homozygous or compound heterozygous mutation in the gene encoding subunit A of ribonuclease H2, RNASEH2A, on chromosome 19p13.13.
Identifier: DOID:0061358
Synonyms: AGS4; RNASEH2A-related condition
Parent terms: is a Aicardi-Goutieres syndrome; is a autosomal recessive disease
